Curated Gene Ontology annotations of one organism
Evidence codes: EXP inferred from experiment

AMPylase activity (molecular function, GO:0070733)
- mntA (Protein adenylyltransferase MntA): enables, EXP PMID:33290744

Organism: Aphanizomenon flos-aquae 2012/KM1/D3
